# RNA cap binding

Organism: Candida parapsilosis CDC317
Source: Gene Ontology annotations
Aspect: molecular function
Evidence codes: IEA electronic annotation

Binding to a 7-methylguanosine (m7G) group or derivative located at the 5' end of an RNA molecule.

Genes annotated directly (1):
- GCR3 (Gcr3p): enables, IEA

Further genes annotated to more specific terms (2):
CPAR2_501970, CPAR2_300400

Identifier: GO:0000339
Parent terms: is a RNA binding
Child terms with annotated genes: RNA 7-methylguanosine cap binding (2)
